Organism: Homo sapiens
Source: DisGeNET, all sources
Class: Disease or Syndrome

Score 0.1 to 0.3 (16):
- SERAC1 (serine active site containing 1)
- TAFAZZIN (tafazzin, phospholipid-lysophospholipid transacylase)
- CLPB (ClpB family mitochondrial disaggregase)
- HTRA2 (HtrA serine peptidase 2)
- OPA3 (outer mitochondrial membrane lipid metabolism regulator OPA3)
- AUH (AU RNA binding methylglutaconyl-CoA hydratase)
- TMEM70 (transmembrane protein 70)
- TIMM50 (translocase of inner mitochondrial membrane 50)
- POLG (DNA polymerase gamma, catalytic subunit)
- AGK (acylglycerol kinase)
- MICOS13 (mitochondrial contact site and cristae organizing system subunit 13)
- DNAJC19 (DnaJ heat shock protein family (Hsp40) member C19)
- ATP5F1D (ATP synthase F1 subunit delta)
- ATP5F1E (ATP synthase F1 subunit epsilon)
- ATAD3A (ATPase family AAA domain containing 3A)
- ATPAF2 (ATP synthase mitochondrial F1 complex assembly factor 2)

Score below 0.1, mostly text-mined (4):
ACADSB DHCR7 ECHS1 ACAD8

Disease: 3-Methylglutaconic Aciduria
UMLS: C3696376
